Organism: Homo sapiens
Source: Human Phenotype Ontology gene annotations

Genes with this phenotype in their diseases (23):
- FANCB (FA complementation group B): VACTERL with hydrocephalus (ORPHA:3412, occasional)
- PLG (plasminogen): Hypoplasminogenemia (ORPHA:722, occasional)
- NBN (nibrin): Hereditary breast and/or ovarian cancer syndrome (ORPHA:145, very frequent)
- BRCA2 (BRCA2 DNA repair associated): Hereditary breast and/or ovarian cancer syndrome (ORPHA:145, very frequent)
- NDUFB11 (NADH:ubiquinone oxidoreductase subunit B11): Microphthalmia with linear skin defects syndrome (ORPHA:2556, occasional)
- PALB2 (partner and localizer of BRCA2): Hereditary breast and/or ovarian cancer syndrome (ORPHA:145, very frequent)
- TP53 (tumor protein p53): Hereditary breast and/or ovarian cancer syndrome (ORPHA:145, very frequent)
- HYLS1 (HYLS1 centriolar and ciliogenesis associated): Hydrolethalus (ORPHA:2189, occasional)
- CHEK2 (checkpoint kinase 2): Hereditary breast and/or ovarian cancer syndrome (ORPHA:145, very frequent)
- WT1 (WT1 transcription factor): Meacham syndrome (ORPHA:3097, very frequent)
- COX7B (cytochrome c oxidase subunit 7B): Microphthalmia with linear skin defects syndrome (ORPHA:2556, occasional)
- RAD50 (RAD50 double strand break repair protein): Hereditary breast and/or ovarian cancer syndrome (ORPHA:145, very frequent)
- KIF7 (kinesin family member 7): Hydrolethalus (ORPHA:2189, occasional)
- BRCA1 (BRCA1 DNA repair associated): Hereditary breast and/or ovarian cancer syndrome (ORPHA:145, very frequent)
- ATM (ATM serine/threonine kinase): Hereditary breast and/or ovarian cancer syndrome (ORPHA:145, very frequent)
- PTEN (phosphatase and tensin homolog): Hereditary breast and/or ovarian cancer syndrome (ORPHA:145, very frequent)
- RAD51 (RAD51 recombinase): Hereditary breast and/or ovarian cancer syndrome (ORPHA:145, very frequent)
- BARD1 (BRCA1 associated RING domain 1): Hereditary breast and/or ovarian cancer syndrome (ORPHA:145, very frequent)
- BRIP1 (BRCA1 interacting DNA helicase 1): Hereditary breast and/or ovarian cancer syndrome (ORPHA:145, very frequent)
- RAD51D (RAD51 paralog D): Hereditary breast and/or ovarian cancer syndrome (ORPHA:145, very frequent)
- HCCS (holocytochrome c synthase): Microphthalmia with linear skin defects syndrome (ORPHA:2556, occasional)
- RAD51C (RAD51 paralog C): Hereditary breast and/or ovarian cancer syndrome (ORPHA:145, very frequent)
- MRE11 (MRE11 double strand break repair nuclease): Hereditary breast and/or ovarian cancer syndrome (ORPHA:145, very frequent)

Further genes annotated to more specific terms (5):
AR, DCAF17, DHH, WNT4, WNT3

Phenotype: Abnormal fallopian tube morphology
An abnormality of the fallopian tube.
Identifier: HP:0011027
Synonyms: Abnormality of the fallopian tube
Parent terms: is a Abnormal morphology of female internal genitalia
Child terms with annotated genes: Aplasia/Hypoplasia of the fallopian tube (5)
